Organism: Homo sapiens
Source: MSigDB 2026.2.Hs, GO biological process

Members (1591):
APELA POR RACK1 CCL3 PHB1 ACTA2 PLAC8 FZD3 ZFYVE27 GLIPR2 MAD2L2 INHBA FBN2 RAD21 BCL6 DBH NPPB TP63 SLITRK3 ANGPT4 TYROBP GNAI1 BTN3A1 PPP3CA CUX2
TJP1 SACK1A BMPR1B MMP14 OTX2 PDGFB MIR20A GHRHR CDKL3 MEF2A LRPAP1 STAT6 DEF8 OXT S100A1 AGGF1 PRAP1 HSPH1 CIB1 HSPB1 SMAD2 HLA-DOA LPCAT3 BMP4 TLR4
GP5 CD74 NTRK1 EIF2AK2 OGT HLA-DRB5 TNFSF13 BMPER ADAM10 APPL1 LILRA5 GLI2 IL27RA LBP SMARCC2 IL1RAPL1 KMT5C HRH1 LRRK2 KHDC3L WNT7A TLR5 WNT3A NAP1L1 FCGR2B
TRAF3IP3 ADGRV1 TRAF6 IL18 TGFB3 BCL9L AKAP12 GSTO1 CXCL17 TSKU PSMB8 TBX20 IL20 IL2RG EPHB2 ZAP70 SOX12 SPEN NTSR1 IL26 VAV3 CCL2 USF1 MAVS LY9
EBI3 CAPRIN1 CAV1 MIR379 SPX ZNF219 MDK MIR92A1 IHH ZNF516 PSMA7 HOXB7 PLS1 IL4R GNAQ PIK3R6 MIR33B HAVCR2 CLSTN1 JAG1 IL19 BICRA METRN TCF3 CLNK
FCRL3 BAIAP2 ORM2 MIR34B APLNR CD226 ARID5A BMP10 PLXNB2 HSPD1 KMT5B MIR486-1 LOXL2 ADORA2A IL17RB UCP2 CYRIB CAMK2D DHX35 MIR142 PRDM14 CD70 EPHB1 ISLR2 MYOCD
IRF5 PLA2G1B XCL1 EDN1 EREG JUP SETD2 TPM1 DUOX1 MIR210 CARD8 PSMA6 TRPM8 FAAH NODAL HLA-DMA GLI1 SERPINE2 SERPINF1 POLR3F NINJ1 RBM47 BRD4 ADRB2 ATP6AP2
SASH3 PRKAB2 SUDS3 DSP SLC22A5 LEF1 NLRP9 DDIT3 SMARCD3 CITED2 TBXAS1 EHMT1 PYCARD MIR132 IGFBP2 SS18 SLAMF6 CD38 NR4A3 PRKCI NOG GCNT2 PDGFC LRRC4C NLRP1
KLHL22 PARD3 CEBPA TOMM70 VEGFC OSR1 ANXA1 CRHR1 TXK DECR1 CD86 ACSL1 PDPK1 IL17D TNFSF9 FCGR1A ABCA7 EIF2AK3 HCRT PRKDC DLG5 PLA2G4A ZFPM1 SIGLEC16 IL18RAP
ADRA1D ELANE GPER1 STAU2 HRH2 RAB2B HRG S100B CGAS PAK4 AGO2 IL12RB1 SASH1 JAK2 SMOC2 B4GALT5 XRCC6 IL6 MMP8 ETS1 TRPM4 NLGN1 MIR222 CEBPG GRM5
LY96 HTR2B NFE2L2 MAP1B OVOL2 MYOG DICER1 PRKAA1 UCN PTPN6 FOXM1 ISL1 MIR21 MAPK11 BCL11A PTH2R MALT1 AVPR1B LHX1 MIR499A GRIA1 ADIPOR2 FADD MIR15B ING1
ZBTB16 HLA-DRB4 IL4I1 DPF2 CEBPB FLT4 ADAM12 SRY UAP1 GLMN SLITRK2 SPTBN1 PRKAR1B USP22 SEMA4A CYP8B1 NLRP12 HLA-DQA1 IL13 DEFB131A NCK1 HAVCR1 MYMK SPACA3 PDCD6
ADRA2B ADRA1A CD27 MIR302A TBX5 KLRK1 BTK AKT1 TBX21 PSEN1 STAT1 CRB2 CST7 S100A13 FGB DEFA5 UTP25 AVPR2 RUFY4 ETV4 E2F1 IL4 CLEC9A PTK2B NKX6-1
INSL5 KDR RIPK1 PNP HLA-DPB1 INPP5K CHRNA7 F2R LDLRAP1 LURAP1 RELN MACROH2A1 SCRIB LILRB2 NPAS2 MAP3K7 DISC1 LBH ACADL SHLD2 SLC11A1 SLN MIR199B CMKLR1 JMJD8
VPS35 TLR8 PBRM1 TMEM64 RGS14 GJA5 HMSD TNFSF12 HYAL2 ROBO2 FOXC1 AQP1 IL7 TESPA1 RXRA OAS2 ARRB2 TENM4 KSR2 PHF10 SCN3B ENO1 MIR675 PDPN COL1A1
POSTN VEGFB TLR2 CCDC18 GBP5 HMOX1 YES1 TLR7 IL6ST ADAM7 SMARCD2 HTN1 CTNNBIP1 ADM5 POU2F2 IL21 FLT1 CRH TANK MIR324 POLR3B SAP30 BMI1 HSPB6 ZNF335
WDR62 APOE DSCAM CD200 HMCES RET VAMP7 WWTR1 TICAM2 TSHR TREM2 STOML2 PKP1 DDX1 TIGIT HMGB2 PLA2R1 CNOT3 FGFR2 FOXC2 KRT14 TSLP CD5 GJA1 CACNB2
CACNA2D3 SAP30L FGF18 MIR509-1 MIR214 SHLD1 CHRM3 CLEC5A LILRA2 FGG GP1BB STING1 NTN1 OLFM1 SERPINB7 HAP1 UCP1 SP1 ALPL GALR1 FCGR2A NOTCH1 RUFY3 IFNG RUNX1
VAMP8 PLXND1 TGFBR1 LRP2 RFTN1 KAT2A PHOX2B KDM6B CASP8 MESP1 TRIM56 CFL1 PTPRJ MRGPRX2 SERPINF2 TGFB1 NLRP3 PTK2 POLR3D TYK2 CD276 SPN MACF1 MIR1908 FOXD1
TACR3 TAPT1 MIR145 ZNF365 AKAP6 SYNDIG1 SULF2 DSG2 UNC13B SLITRK1 JAK1 TMPRSS12 GOLGA4 CORO1C TIE1 IL1R1 ZNF304 IL27 IL1B OPN3 KARS1 EEIG1 CACNA2D4 SFN FYN
GPR65 SPHK1 ISLR NR2C2 SPINT1 GATA5 SLAMF1 GDF5 AGT MSX1 PRKCB WFDC2 DDRGK1 MIR342 CD3E CD40 BSG PROX1 SOAT2 AVPR1A MIR16-1 TNFRSF4 MC4R BCLAF3 NOS3
NRG1 MAGED1 CACNB3 SIRPA PSMA5 RAB21 SHTN1 JUND F2 ROBO1 ING2 ENPP4 ZC3HAV1 PLAU MIR451A THBS1 B2M RFX3 TNN HOXA11 IFNL1 IL17RC MIR34C SLC20A2 ANO6
MSH2 TIAM1 HLA-G SELENOK DDT PSMA2 HIPK1 PLEKHM1 SECTM1 PTH MIR130A IL20RA STMP1 LNCPRESS1 ACVR1B PSMA3 LCK FCGR3A PANX3 PTPN11 SLC7A1 HLA-A SFXN5 CD36 HCLS1
CD6 MTDH HLA-DRB3 POU4F1 BMPR1A CDH2 HAND2 TGFBR3 C5 VEGFA IGHD OSM BCL7B SMARCC1 ALOX12B ACTL6B DRD2 LTA CX3CL1 CACNA1C SH3KBP1 TRAF3IP2 TNFRSF11A SNAI1 RUNX3
MPL HDAC1 APOC2 PAX2 CSF1R MIR657 MAPRE3 WNT4 MIR199A1 YAP1 CD34 WNT5A CLSTN2 KLHL25 TMBIM1 GNAS IL17RE SIRT1 TICAM1 HPSE CYP27B1 GATA6 FMR1 CASP1 SMURF1
AKIRIN2 FFAR4 DBN1 PARP1 INHA ACTN3 ANXA2 PAK1 IL17RA AMBRA1 TRIB1 HIPK2 TRPV4 EMC10 PEMT KAT5 KISS1R DHX58 MIR1-1 ATP2B1 SRC GAS6 PDE4D ZBTB1 MEFV
PSMB9 PLAG1 CD40LG RIPK2 C1QTNF3 IL36A PLEK SLITRK5 RRAS SLC8A1 IL36B SDCBP KLRF2 HLA-DRB1 CHUK CLSTN3 INS FH SPP1 BTN3A2 MIR125A BICRAL IGF2 DDX3X DIO2
MC1R PLCG1 CMA1 CX3CR1 CD274 TRPV2 MYB CLEC4E KDM3A ZNF580 RXRB TRIM32 CD2 ACTB BMP7 PF4 MIR590 AZU1 EPO TBXA2R PMS2 ZBTB7B RIOK3 BMPR2 MAP3K13
GRN ROCK2 CEACAM20 CR1 MIR99B MIR31 PTPN22 MAPK14 COPS3 ZFPM2 EEF2K TPPP RIMS1 SS18L1 CUX1 SH3PXD2B CCR7 TACR1 CD47 EFNB2 ACVR1 MIR27B CD28 LILRB4 IQSEC2
PRLR OAS1 CXCR3 IL13RA1 PSMB4 SLC30A1 IKBKE ARHGEF2 MFN2 TMED10 FCGR1BP CACNA2D1 INPP5D SHOX2 EPHA1 GP1BA SIRT6 GPR3 PPARG NR1H4 RAET1G HHLA2 MTNR1B TM4SF19 NUMA1
ELOVL3 SLIT2 TAC1 CCR1 RBPJ TSPO CSF1 GRP CSF2 MMRN2 GDI1 TESC LIF NLRP5 MYC CCR3 HYAL1 PLCB1 ADM GARIN5A RIMS2 CD55 MIR125B1 IL32 ADRA1B
SOX15 SMAD1 PTGER3 CACNB1 NR5A2 THBD CDKL5 PRL IL23A CLU PSMB1 C1QBP UCP3 ANXA3 SFRP2 SELP SOX6 HCAR2 RPS19 IL34 L1CAM CLEC12A POU2AF1 MAG SMAD4
MIR1224 ALMS1 PPARGC1A FOXA2 TCF7L2 SERPINE1 JCAD PRKCH KRT17 IGF1R F12 NRXN1 MYRF IL10 TRIM6 RAMP2 FRMD8 FABP4 SMARCD1 QKI ACE2 PDCL3 VAV1 BCL7C MEGF8
CBFB SLITRK6 TBC1D24 RBBP7 CRHR2 PSMB10 PIBF1 CLIC3 SGIP1 NEDD9 SLITRK4 IRGM AIM2 OXGR1 CCDC88B BCL2 PSMA1 CCN3 AGTR2 NPY1R TNFRSF14 ARID2 MIR33A HMHB1 SCAMP5
CACNB4 TGM2 BMP6 FGF2 CCNB1 NLRP2 SOX8 IRAK1 TENT5A MIRLET7G BSCL2 CLEC6A SIRPB1 ERBB4 SEMA4D BRMS1 SOX13 SEMA7A BIN1 BCL10 RGS2 WNK1 ZNF488 PRDX2 IL12A
CHRNB2 POU4F2 CD7 CYP1B1 ADRA2A ALX1 RGCC ARID4A NMB MIR181B1 ICOS DUSP10 TNFSF4 SMARCA2 IL2RB SKIL RYR2 F7 NPPA MIR29A KCNQ1 RSAD2 PER2 DHX33 C1QTNF4
OPA1 PARP6 SMTNL1 EDN3 PPP1CC PRMT5 HRC HSPA1B VIL1 STAP1 HLA-DQB1 LPL MAPT MIR30A WT1 ZBED2 SMAD3 NPTN DPP4 CD320 ARFGAP2 ST3GAL4 GADD45G ZFP36L1 IL18R1
RAB1A LEPR HMGA2 CTNNB1 PRKCA PLPP6 ANGPTL3 MIF EPHB3 ARMCX5-GPRASP2 NCOA1 LYN BDNF HLA-DPA1 GPRASP3 SART1 SLC1A1 TLE6 TNFSF14 EGR2 STAT3 ARRDC4 MIR519D PLA2G3 HK2
CCL5 ZCCHC3 NOX5 SAA1 SEMA5A IL16 TET1 ITGB1 IGF1 POLR3G PSMA4 WNT1 PTPRD PANX1 SIX4 EZR ZC3H12A FCN1 GPR183 OMA1 ABCA1 MYF5 GPIHBP1 TNFRSF13C C3AR1
NLRC4 EMILIN2 ABL1 HLA-DQB2 TGFB2 RTN4 CD160 PPIB PRKAB1 ZP4 TLR9 LACC1 MIR182 ANGPTL4 SPRR5 TGFBR2 RORA TWF2 SCD KL IL20RB SOX5 CASR SINHCAF SOX11
AIRE AGRP MYLK DLG4 PRKD1 GCH1 PDE9A TRAF3 EPAS1 BRD9 SMAD7 VDR SLC7A5 GSDMD PTPRZ1 CYBB TNFRSF8 IL23R CARTPT TBX2 ITK MTOR RIF1 BAMBI IL17A
PAEP OOEP PLXNB1 ROBO3 SIRPG GH1 XIAP FBXW8 IL17F SETD4 INAVA CLECL1 HAX1 TRIM15 APOA2 NOD2 NECTIN2 FOXO3 CD209 ACHE MYDGF CD1D MMP12 NUMB IL17B
NCOA2 SMARCA4 IL1A PTGER1 TIRAP ADIPOR1 IRF7 LIMK1 PTPN1 FBXO38 CACNA2D2 ZG16B PRG3 ATF4 AXIN2 NCK2 PSMB2 SRPX2 SHH HADH DHX37 GAL CACNG1 FGA KLRC4-KLRK1
FGF1 NOD1 RLN2 FABP5 TAFA3 GPLD1 ARID4B FZD4 MIR195 GDF6 MYF6 IL17REL DHX9 GRPR IFIH1 CALCA FOXP3 NMU TNIP2 NLRP7 SYK TRADD FERMT2 NKAP MFAP2
TRAK1 DDAH1 G0S2 LUM IRF4 IL9 SCT ID2 PARK7 VSIR CLCF1 SVEP1 VIM NOTCH2 TEK SPHK2 GSK3B NCKAP1L OPRM1 ADCYAP1 AIF1 DENND1B MACROH2A2 P2RY1 POLR3C
SOD1 TNFRSF1B EDNRB NAIP AXL DCT GHRL POU5F1 FOXP1 MTPN ATRAID IL1RAP ATP2A1 OPRK1 PDE4B VCAM1 TNF RASGRP1 PKDCC HES1 LTB SHLD3 DCSTAMP GATA4 CCL1
ZNF703 IL2 GRB10 MIR30B EMILIN1 ABL2 FZD9 VASH2 ABCC8 DLL1 EGF TTBK1 EBF2 IFI16 SRF MEF2C CXCR4 RBM19 CD58 ANGPT2 MYD88 CLCN2 ATP1A2 ECRG4 STOX1
GLI3 APPL2 LGALS9 LETMD1 CD24 NKX2-5 PCK1 RHOH RELA IL2RA TGFB1I1 NSRP1 XBP1 HSP90AA1 CPT2 KDM1A SIX1 CCL11 MME ORM1 NOS2 ELOVL6 CACNA1S ADNP ZP3
ROCK1 RBBP4 RAB7B FLOT2 NLRP10 ACVR2B ADAM8 ACTL6A KPNA2 CSK KIT THBS2 PRDM16 OSR2 MIR221 HLA-DRA APLN TLR1 PLXNC1 RGS4 HIF1A CD46 AVP FGR ESRRB
CUL7 FES RASAL3 WNT2 DSG1 AP3B1 LAPTM5 IL5 BMP1 DHX36 CAMP SCIMP THY1 PENK AGER CYP19A1 PANX2 ESRRG SMURF2 FUT1 LRP1 CLEC7A PLAT CLEC4D ICOSLG
NCOA3 IL33 SOX9 GATA2 ITGAX IL15 OXTR TRPC5 NCMAP BATF HLA-DMB CARD11 MIRLET7B GHR DLK1 OAS3 LILRB1 FLNA CHRNB4 BRD7 GBA1 DAG1 APP LTF TRIM28
IL7R PTN MIR19A SOX10 CDK18 AKT3 DOCK8 IFNGR1 DKK1 FERMT1 CCL19 MIR133A1 ENG EDN2 TERT SULF1 ITGA5 ACACB NPR3 MIR208A MAP6 TRIM65 SAP130 LEP MIR126
NTRK2 GRID2 MIR143 SOX4 CDK1 ISG15 LGR4 ANAPC2 TRIM16 MYOD1 PIK3CD HMGB1 FFAR2 ZBED3 PADI6 ACVR2A TACR2 IRF1 SMO NME2 CHI3L1 CRTAM GFAP SOCS5 NRP1
CRLF2 GHRH TFAP2A TWIST1 NFATC2 CDH5 IRS2 BMP2 PCID2 IL6R DDX21 PLG KISS1 LPIN1 BTG1 PEAR1 NLGN2 RASSF10 AMIGO1 CTTN RAG1 ANGPT1 VTN ADCY10 PBLD
TLR6 FGF21 LMOD3 PRKCQ PTGIS MLH1 FOXN1 TMEM119 GAB1 ADRB3 OCSTAMP MIR17 PRKD2 ADM2 APOH PPARGC1B IRAK3 ARNT SNW1 TP53BP1 PROK2 DEFB124 EVI2B TP73 SIN3A
TNFSF11 HLA-E FST CXCL8 MIR548C SMARCB1 AGPAT2 RPTOR CHIA CFAP20 ALOX5 MIR144 G3BP1 MRTFB TMIGD2 GREM1 ENPP7 ITGB8 FFAR3 GAPDH HILPDA ADRB1 SLC9A1 HTR2A FCHO1
FCGR2C MIR34A PAFAH1B1 MAP3K8 NPR1 ITGA2 RREB1 SCX APC BAD NKX3-1 AFAP1L2 AGRN TWF1 PAXIP1 PIK3CG OBSL1 IRF3 NLGN3 GHSR SORL1 PRKCZ LIPG MIR19B1 NPY
PLXNB3 BRD2 NUMBL ITGB2 C3 ATPSCKMT NFAM1 RARA BCL7A CAPRIN2 GPM6B HK1 CHODL PTGS2 MAPK9 ZNF322 FOXJ1 GSK3A RHOA RNF10 TAC4 DYNC1H1 C1QTNF1 EPHA4 C5AR1
LCN2 ST8SIA2 LRRC4B RETN HDAC2 BASP1 GATA3 CD81 PYDC1 PRKG2 NEURL1 MIR378A ELOVL4 EGR1 PTGER4 ECM1 TBK1 HSPA1A IL12RB2 NACA RIGI RAB8B GDNF CD4 CCL21
SNX4 DAB2 CHGA ARID1B HDAC3 ANKRD27 ARFGEF2 HLA-F KIR2DL4 P2RX7 HLA-DOB AGPAT1 NMBR FXR2 VSTM5 DDR2 IL36R IL10RA PLCG2 FCER1G CD14 LIG4 YBX2 IL36G CD80
PKM VNN1 KLF4 LRP8 CXCL12 HSF1 PTPRC MED1 GDF2 APOA5 THRA P2RY2 SOCS1 EZH2 ZMIZ1 ATP2A2 CCN1 CIDEA MIR204 ABAT BRCA1 TRAF2 NFKBID NRDC EP300
MIR149 HLA-DQA2 GP9 CARD9 ADIPOQ HNRNPK CAPN3 FZD5 TNFSF13B BRMS1L EFNA5 RHOB CCR2 ARID1A LRG1 RAPGEF3 ACVRL1 GATM SPI1 FLT3LG MIR206 POLR3A FXR1 REST SYDE1
CCL24 FGF10 NPS ALOX15B MAPK13 RNF220 MAP2K1 ADAM17 SMARCE1 SHANK3 TFRC CD244 NELL1 IL12B F3 ITGB3 NOX1 CCBE1 CADM1 LAMTOR5 PQBP1 CREB1 F2RL1 PSMB3 RPS6KA1
TRPC3 IL33R INHBB CAMK2B NR5A1 TLR3 CYBA ACIN1 EMP2 RNF135 USP50 STRA6 NFKBIZ YWHAG PIM1 STIM1

Gene set: GOBP_POSITIVE_REGULATION_OF_MULTICELLULAR_ORGANISMAL_PROCESS
positive regulation of multicellular organismal process
Exact source: GO:0051240
